BCL9 (Homo sapiens): relations recorded in curated interaction databases

BCL9 interacts with ALG13 (BioGRID) [PMID 29395067]; AR (IntAct/BioGRID) [PMID 33640491]; BCL9L (BioGRID) [PMID 24981860]; CDC73 (IntAct/HPRD) [PMID 16630820, 17113272]; CTNNA1 (IntAct) [PMID 17052462]; CTNNB1 (BIND/IntAct/BioGRID/HPRD) [PMID 11955446, 15294866, 15371335, 16630820, 17052462, 24360964 and 2 more]; DDB1 (BioGRID) [PMID 31073027]; DTX2 (BioGRID) [PMID 35198878]; ELAVL1 (BioGRID) [PMID 19322201]; EPPK1 (BioGRID) [PMID 31073027]; ERG (IntAct/BioGRID) [PMID 35140242]; ETV4 (IntAct/BioGRID) [PMID 35140242]; EWSR1 (BioGRID) [PMID 24999758]; FEV (IntAct/BioGRID) [PMID 35140242]; FOS (IntAct/BioGRID) [PMID 35140242]; FOXI1 (IntAct/BioGRID) [PMID 35140242]; FOXL1 (IntAct/BioGRID) [PMID 35140242]; GATA1 (IntAct/BioGRID) [PMID 35140242]; GATA2 (IntAct/BioGRID) [PMID 35140242]; GATA3 (IntAct/BioGRID) [PMID 35140242]; GCM1 (IntAct/BioGRID) [PMID 35140242]; HNF1B (IntAct/BioGRID) [PMID 35140242]; HSPA1A (BioGRID) [PMID 31073027]; HSPA1B (BioGRID) [PMID 31073027]; HSPA7 (BioGRID) [PMID 31073027].
BCL9 interacts with HSPA8 (BioGRID) [PMID 31073027]; IRF8 (IntAct/BioGRID) [PMID 35140242]; ISL1 (BioGRID) [PMID 24981860]; ISL2 (BioGRID) [PMID 24981860, 33961781]; KIF11 (BioGRID) [PMID 31073027]; KLF15 (IntAct/BioGRID) [PMID 35140242]; KLF4 (IntAct/BioGRID) [PMID 35140242]; KLF5 (IntAct/BioGRID) [PMID 35140242]; LDB1 (BioGRID) [PMID 24981860]; LHX1 (IntAct/BioGRID) [PMID 35140242]; LHX2 (IntAct/BioGRID) [PMID 35140242]; LHX3 (IntAct/BioGRID) [PMID 35140242]; LHX4 (IntAct/BioGRID) [PMID 24981860, 35140242]; LHX6 (IntAct/BioGRID) [PMID 35140242]; LHX8 (IntAct/BioGRID) [PMID 35140242]; LMO4 (BioGRID) [PMID 24981860]; MAP1LC3A (IntAct/BioGRID) [PMID 35044719]; MYOD1 (IntAct/BioGRID) [PMID 35140242]; NFIA (IntAct/BioGRID) [PMID 35140242]; NFIB (IntAct/BioGRID) [PMID 35140242]; NR3C1 (BioGRID) [PMID 31182584]; NUP35 (BioGRID) [PMID 32344865]; ORC6 (BioGRID) [PMID 24981860]; PAX2 (IntAct/BioGRID) [PMID 35140242]; PAX6 (IntAct/BioGRID) [PMID 35140242].
BCL9 interacts with PAX7 (IntAct/BioGRID) [PMID 35140242]; PAX8 (IntAct/BioGRID) [PMID 35140242]; PAX9 (IntAct/BioGRID) [PMID 35140242]; PLEC (BioGRID) [PMID 31073027]; PYGO1 (IntAct/BioGRID) [PMID 14612447, 18498752, 24981860, 31073027]; PYGO2 (IntAct/BioGRID/HPRD) [PMID 11955446, 16630820, 17113272, 21399610, 24981860, 31073027]; SMG7 (BioGRID) [PMID 29395067]; SNRNP40 (BioGRID) [PMID 37689310]; SOX10 (IntAct/BioGRID) [PMID 35140242]; SOX15 (IntAct/BioGRID) [PMID 35140242]; SOX17 (IntAct/BioGRID) [PMID 35140242]; SOX2 (IntAct/BioGRID) [PMID 28794006, 35140242]; SOX9 (IntAct/BioGRID) [PMID 35140242]; SP7 (IntAct/BioGRID) [PMID 35140242]; SSBP2 (BioGRID) [PMID 24981860]; SSBP3 (BioGRID) [PMID 24981860]; SSBP4 (BioGRID) [PMID 24981860]; TBR1 (IntAct/BioGRID) [PMID 35140242]; TBXT (IntAct/BioGRID) [PMID 35140242]; TCF4 (IntAct) [PMID 11955446]; TCF7L2 (IntAct) [PMID 17052462]; TIPARP (BioGRID) [PMID 35439318]; TLE3 (BioGRID) [PMID 37689310]; TLX1 (IntAct/BioGRID) [PMID 35140242]; TLX2 (IntAct/BioGRID) [PMID 35140242].
BCL9 interacts with TLX3 (IntAct/BioGRID) [PMID 35140242]; TOP3B (BioGRID) [PMID 35748872]; TRIM25 (BioGRID) [PMID 29117863]; USP9X (BioGRID) [PMID 31073027]; VIRMA (BioGRID) [PMID 29507755]; WWOX (BioGRID) [PMID 24550385].
BCL9 is in a complex with CTNNB1 (CORUM) [PMID 25312469].